# establishment of melanosome localization

Organism: Homo sapiens
Source: Harmonizome dataset GO Biological Process Annotations 2025
Set type: biological process
Association: gene-biological process associations from curated gene annotations
Measurement: association by literature curation

The directed movement of a melanosome to a specific location. (Gene Ontology, GO_0032401)

Genes (17):
- ARL6 (ARF like GTPase 6)
- BBS2 (Bardet-Biedl syndrome 2)
- BBS5 (Bardet-Biedl syndrome 5)
- BBS7 (Bardet-Biedl syndrome 7)
- BLOC1S3 (biogenesis of lysosomal organelles complex 1 subunit 3)
- BLOC1S5 (biogenesis of lysosomal organelles complex 1 subunit 5)
- BLOC1S6 (biogenesis of lysosomal organelles complex 1 subunit 6)
- GPR143 (G protein-coupled receptor 143)
- MKKS (MKKS centrosomal shuttling protein)
- MLPH (melanophilin)
- MREG (melanoregulin)
- MYO5A (myosin VA)
- RAB11A (RAB11A, member RAS oncogene family)
- RAB17 (RAB17, member RAS oncogene family)
- RAB27A (RAB27A, member RAS oncogene family)
- RAB43 (RAB43, member RAS oncogene family)
- SHROOM2 (shroom family member 2)

Link: http://amigo.geneontology.org/amigo/term/GO:0032401
